Organism: Xenopus laevis
Source: Gene Ontology annotations
Aspect: biological process
Evidence codes: ISS sequence or structural similarity

Genes annotated directly (1):
- rnf10.S (ring finger protein 10 S homeolog): acts upstream of or within, ISS

GO term: negative regulation of Schwann cell proliferation
Any process that decreases the frequency or extent of the multiplication or reproduction of Schwann cells, resulting in the expansion of their population. Schwann cells are a type of glial cell in the peripheral nervous system.
Identifier: GO:0010626
Parent terms: is a regulation of Schwann cell proliferation; is a negative regulation of glial cell proliferation
Regulates: negatively regulates Schwann cell proliferation
